Gene set: Human alphaherpesvirus 2 envelope glycoprotein C (gene: UL44)
Species: Homo sapiens
Database: Enrichr library Virus-Host PPI P-HIPSTer 2020
Set type: human proteins that interact, or are predicted to interact, with a virus or viral protein
Resource: http://phipster.org/

Genes (209):
A6NCD1, A8MT79, ADAMTSL1, ADRB2, ALB, ALPK2, AMY1A, AMY2A, AMY2B, APP, ARHGEF4, ARRB2, ATM, AXL, AZGP1, B2M, BAG3, BRCA1, BSPRY, BTN3A2, BTNL10P, BTNL9, CADM2, CD1A, CD1B,
CD1C, CD1D, CD200R1, CD200R1L, CD226, CD244, CD274, CD4, CD7, CD79B, CD8A, CD8B, CDK2, CEACAM16, CEACAM19, CEACAM21, CEACAM4, CSF2RB, CSNK2A1, CTLA4, CUL1, CUL3, DIAPH1, DTX3, EGFR,
EPOR, ERBB2, ERBB3, ESR1, EVL, EZR, FASLG, FCER1A, FCGR1A, FCGR2A, FCGR2B, FCGR2C, FCGR3A, FCGRT, FGFR1, FLT1, FMNL1, FN1, GRB2, GSK3B, HAPLN2, HEPACAM, HFE, HLA-A, HLA-B,
HLA-C, HLA-DMA, HLA-DMB, HLA-DOA, HLA-DOB, HLA-DPA1, HLA-DPB1, HLA-DQA1, HLA-DQA2, HLA-DQB1, HLA-DQB2, HLA-DRA, HLA-DRB1, HLA-DRB3, HLA-DRB4, HLA-DRB5, HLA-E, HLA-F, HLA-G, HLA-H, HRAS, HSPA5, ICOS, IGF1R, IGSF6,
IGSF8, IGSF9, IL18BP, ISG15, ITGA4, ITGB1, IZUMO1, KIR2DL1, KIR2DL2, KIR2DL3, KIR2DS2, KIR3DL2, KIR3DS1, LILRB1, LILRB2, LMO2, MEFV, MEX3C, MICA, MPZ, MPZL2, MPZL3, MR1, MSN, NECTIN3,
NEDD8, NPM1, NPTN, PFAS, PRNP, PSG2, PSG5, PSMD4, PTPRB, PTPRM, PXDN, RAD23B, RAET1L, RAP1A, RAP1B, RFPL1, RFPL4A, RFPL4AL1, SCN2B, SCN4B, SFN, SIGLEC15, SIGLECL1, SIRPA, SIRPB1,
SIRPB2, SIRPG, SLAMF7, SMAD3, SPRYD4, SQSTM1, SRC, SRPK2, STAT1, STAT3, SUMO1, SUMO2, TAP2, TAPBP, TARS1, THY1, TP53, TRB, TRBC1, TRBC2, TRDC, TRGC1, TRGC2, TRGV3, TRIB3,
TRIM14, TRIM15, TRIM21, TRIM34, TRIM41, TRIM49, TRIM49B, TRIM49C, TRIM49D1, TRIM58, TRIM6, TRIM60, TRIM77, TTN, UBB, UBC, UBD, UBQLN4, UHRF2, ULBP1, ULBP2, VARS1, VCAM1, VCPIP1, VSTM2B,
VSTM4, VSTM5, VWF, YWHAB, YWHAE, YWHAG, YWHAH, YWHAQ, YWHAZ
